# Usher syndrome type 1C

Organism: Rattus norvegicus
Source: Alliance of Genome Resources disease annotations
Evidence codes: IEA electronic annotation

An Usher syndrome type 1 that has material basis in homozygous or compound heterozygous mutation in the USH1C gene on chromosome 11p15.

Associated genes (1):
- Ush1c (USH1 protein network component harmonin): implicated via orthology, IEA based on USH1C (Hsa), Ush1c (Mmu)

Identifier: DOID:0110830
Synonyms: USH1C; Usher syndrome, Acadian variety; Usher syndrome type I Acadian variety; Usher syndrome type IC
Parent terms: is a Usher syndrome type 1
